Phenotype: abnormal vocalization
Species: Rattus norvegicus
Database: Rat Genome Database, Mammalian Phenotype annotations
Description: an inability, decreased ability or altered ability to produce sound from the vocal organs; or a general increase or decrease in the production of vocal sound
Identifier: MP:0001529
Parent terms: is a abnormal behavior
Child terms with annotated genes: decreased vocalization (2)

Genes whose perturbation gives this phenotype (2):
- Cacna1c (calcium voltage-gated channel subunit alpha1 C): PMID:30902660; PMID:29739816
- Drd1 (dopamine receptor D1): PMID:27483345

Further genes annotated to more specific terms (2):
Ube3a, Pax6
